transmembrane ascorbate ferrireductase activity
Arabidopsis thaliana, Gene Ontology annotations

Oxidation of Fe(3+) to Fe(2+) on the outer side of a membrane coupled to the reduction of L-ascorbate to monodehydro-L-ascorbate radical on the inner side of a membrane. Electrons get transferred across the membrane during the reaction.

Identifier: GO:0140571
Synonyms: ascorbate-cytochrome b5 reductase activity; L-ascorbate-cytochrome-b5 reductase activity; L-ascorbate:ferricytochrome-b5 oxidoreductase activity
Parent terms: is a oxidoreduction-driven active transmembrane transporter activity; is a oxidoreductase activity, acting on metal ions
Aspect: molecular function
Evidence codes: IEA electronic annotation; ISS sequence or structural similarity

Genes annotated directly (4):
- ACYB-2 (Cytochrome b561/ferric reductase transmembrane protein family): enables, IEA
- AT1G14730 (Cytochrome b561/ferric reductase transmembrane protein family): enables, IEA; ISS
- AT1G26100 (Cytochrome b561/ferric reductase transmembrane protein family): enables, IEA; ISS
- CYB-1 (cytochrome B561-1): enables, IEA
